Organism: Homo sapiens
Source: CellMarker 2.0
Tissue: Plasma
Condition: normal

Marker genes (2):
- CCR6 (C-C motif chemokine receptor 6): experiment (PMID 32446964)
- KLRB1 (killer cell lectin like receptor B1): reported as CD161; experiment (PMID 32446964)

Cell type: CD4+ T helper 17 cell, Plasma
Papers: Autoantibody-positive healthy individuals with lower lupus risk display a unique immune endotype. The Journal of allergy and clinical immunology 2020 (PMID 32446964)
